Gene set: HP_AMBLYOPIA
Species: Homo sapiens
Database: MSigDB 2026.2.Hs, Human Phenotype Ontology
Description: Amblyopia. Reduced visual acuity that is uncorrectable by lenses in the absence of detectable anatomic defects in the eye or visual pathways. [https://orcid.org/0000-0002-0736-9199]
Exact source: HP:0000646

Members (126):
TANGO2, SF3B2, FDXR, CFAP20, PIGN, AHDC1, RRAS2, MED25, SALL4, YME1L1, DOT1L, WARS2, COX7B, LTBP2, FGFR3, CHST3, AP4E1, OVOL2, SMCHD1, ELP4, NPHP4, COL8A2, NRL, KAT6A, CRYAA,
B3GAT3, CDC42BPB, FAM177A1, DEPDC5, ELN, MAFB, NR2F1, FOXL2, PDZD8, NF2, ADAMTSL4, CLN3, AP4S1, FGFR2, MICU1, COL11A1, GRHL2, TFE3, KIF21A, GPR143, LRP5, PTBP1, EPRS1, OCRL, TUBA1A,
PRR12, LAMA1, KIF11, CBS, OGT, ADNP, TRIO, VWA8, SOBP, ATXN7L3, WDR26, MLXIPL, HPS6, DPP6, FLNA, PRSS56, COL4A1, COL25A1, AP4B1, HCCS, DAGLA, NDP, KCNN2, FBN1, PHOX2A,
XYLT2, PUF60, CLCN6, CRYBB1, ZEB1, KMT2D, WAC, ESAM, TBX1, H1-4, ARHGEF2, AP1G1, NFIX, PITX2, CHN1, AP4M1, MYOC, ZFX, HIVEP2, ZMIZ1, POLR3GL, TASP1, VSX1, LMBRD2, TWIST1,
CRYGC, AFF4, TUBB2B, NDUFB11, RIC1, NR6A1, TUBB3, TEK, MAP3K7, UFC1, RORA, NOG, CYP1B1, C1QBP, DNMBP, PAX6, H4C3, LIM2, DYRK1A, SCN8A, SMO, FZD4, FEM1B, ATOH7, HDAC4,
TMEM216
